Organism: Homo sapiens
Source: Harmonizome dataset GeneRIF Biological Term Annotations
Set type: biological term
Association: gene-biological term associations from literature-supported statements describing functions of genes
Measurement: association by literature curation

Genes (43):
CFH, SNRPN, HTRA1, UGT2B17, SERPINF1, SNAI1, PRRT2, VLDLR, VEGFA, RAC1, MMP9, C2, SLC2A3, TSHR, DLL4, C9, ARMS2, GSTM1, HLA-DQA1, HIF1A, CGNL1, CFB, NR5A1, HMOX1, MET,
FCGR3B, CNTNAP4, APOBEC3G, FCGRT, SOX9, KCTD13, SPANXB1, CCL3L1, BMP4, SLC1A1, FCGR3A, DEFB108C, PRKAB1, AR, DEFB107A, PINK1, CIC, CHD1L

Set: cnv
